# Voltage-gated sodium channel alpha subunits (NAV-A)

Organism: Drosophila melanogaster
Source: FlyBase gene groups

Members (1):
- para (paralytic)

Identifier: FBgg0000583
Parent terms: subgroup of Voltage-gated sodium channel subunits (NAV)
